FOS MCF10A HG19 (part 2 of 2)
Homo sapiens, ChEA3, ENCODE ChIP-seq library

Content: genes bound by the factor in one ENCODE ChIP-seq experiment

Putative targets, continued:
NASP, NAT10, NAXD, NBAS, NBEAL2, NBN, NBR2, NCAPD2, NCAPG, NCAPH, NCAPH2, NCBP2, NCK1, NCKAP1, NCOA3, NCOA4, NCOA7, NCOR1, NCSTN, NDC1, NDC80, NDE1, NDEL1, NDFIP1, NDFIP2,
NDOR1, NDST3, NDUFA10, NDUFA12, NDUFA13, NDUFA2, NDUFA5, NDUFA6, NDUFA7, NDUFA8, NDUFA9, NDUFAB1, NDUFAF1, NDUFAF4, NDUFB10, NDUFB11, NDUFB2, NDUFB3, NDUFB4, NDUFB6, NDUFB9, NDUFC1, NDUFS1, NDUFS3, NDUFS4,
NDUFS5, NDUFS8, NDUFV1, NDUFV3, NEAT1, NECAP1, NECAP2, NECTIN2, NEDD1, NEK1, NEK11, NELFA, NELFB, NET1, NEU1, NEURL2, NFATC4, NFIA, NFKB1, NFKB2, NFKBIB, NFKBID, NFKBIE, NFKBIL1, NFU1,
NFX1, NFXL1, NFYA, NFYC, NGLY1, NHLRC2, NHP2, NIF3L1, NIPA2, NIPAL3, NIPBL, NIT1, NIT2, NKAP, NKAPP1, NKIRAS1, NKIRAS2, NKX2-5, NLE1, NLRP14, NLRX1, NMD3, NME7, NME9, NMNAT1,
NOAZFP, NOC4L, NOCT, NOL10, NOL12, NOL7, NOP10, NOP53, NOP56, NOP58, NOS3, NPC2, NPHP1, NPM1, NPY1R, NR1D1, NR1H2, NR1H4, NR2C1, NR4A2, NRAD1, NRAS, NRBF2, NRF1, NSDHL,
NSMAF, NSMCE1, NSMCE2, NSMCE3, NSRP1, NSUN3, NSUN5, NSUN6, NTHL1, NUBP1, NUBPL, NUCLEOLIN, NUDT15, NUDT16, NUDT2, NUDT21, NUDT6, NUDT7, NUDT9, NUFIP1, NUP133, NUP155, NUP188, NUP214, NUP35,
NUP43, NUP54, NUP58, NUP98, NUSAP1, NUTF2, NXF1, OAS1, OAS3, OAT, OBI1, OCIAD1, ODF2, ODF2L, OFD1, OGDH, OGDHL, OGG1, OGT, OLAH, OLFM4, OLFML3, OMA1, OPA1, OPA3,
OPHN1, OR2A5, OR51S1, OR56A1, OR9G1, OR9G9, ORC1, ORC2, ORC3, ORC5, ORMDL1, ORMDL3, OS9, OSBP, OSBPL10, OSBPL6, OSBPL7, OSCAR, OSGEPL1, OSGIN2, OSMR, OST4, OTUD3, OTUD6B, OTUD7B,
OVCA2, OXR1, OXSM, P2RX6, P4HA1, P4HTM, PAAF1, PABIR3, PABPC1, PACRGL, PACSIN2, PAFAH2, PAICS, PAIP2, PAK6, PALB2, PALS1, PAM, PAN2, PAPOLA, PAPOLG, PARL, PARN, PARP11, PARP2,
PBXIP1, PCCB, PCED1A, PCGF1, PCID2, PCIF1, PCK1, PCLAF, PCNA, PCNT, PCSK5, PCYT1A, PDCD11, PDCD1LG2, PDCD2, PDCD4, PDCD6IP, PDCL, PDE12, PDE4A, PDE4DIP, PDIA4, PDIA5, PDP2, PDSS2,
PDZD7, PEDS1, PEDS1-UBE2V1, PERP, PES1, PEX11G, PEX12, PEX14, PEX16, PEX19, PEX3, PEX7, PFAS, PFDN2, PFDN4, PFDN5, PGAP3, PGM2, PGPEP1, PGRMC2, PGS1, PHACTR4, PHAX, PHB2, PHC3,
PHF13, PHF20, PHF20L1, PHF5A, PHGDH, PHKB, PHKG2, PHLDA3, PHOSPHO2, PI4KA, PI4KB, PIAS3, PIBF1, PICALM, PIGF, PIGG, PIGH, PIGK, PIGL, PIGM, PIGN, PIGO, PIGP, PIGT, PIGU,
PIH1D1, PIH1D2, PIK3C2G, PIK3IP1, PIK3R2, PIK3R3, PIK3R4, PILRB, PIM2, PIM3, PIN4, PITPNA, PITRM1, PJA1, PKIB, PKM, PKN2, PKNOX1, PLA2G4A, PLA2G4C, PLA2G6, PLAA, PLAC8, PLAUR, PLCG2,
PLD3, PLEKHA8P1, PLEKHB2, PLEKHG4, PLEKHM3, PLIN3, PLK2, PLK4, PLP2, PLPP3, PLPP6, PLRG1, PLS1, PLSCR1, PLSCR3, PLXNB3, PMEL, PMFBP1, PML, PMM2, PMPCA, PMPCB, PMS2, PMS2P3, PNKD,
PNKP, PNO1, PNP, PNPLA2, PNPO, PNPT1, PNRC1, PNRC2, POC1A, POC1B, POC1B-GALNT4, POFUT1, POFUT3, POGLUT1, POGLUT2, POGZ, POLD2, POLD3, POLDIP2, POLE3, POLE4, POLH, POLK, POLL, POLR1D,
POLR1H, POLR2A, POLR2C, POLR2H, POLR2K, POLR3B, POLR3D, POLR3G, POLRMT, PON2, POP1, POP4, POR, POT1, POU2F1, PPA2, PPARD, PPAT, PPCS, PPFIA1, PPFIBP1, PPHLN1, PPIA, PPID, PPIG,
PPIL1, PPIL4, PPL, PPM1D, PPM1F, PPM1G, PPM1K, PPOX, PPP1CB, PPP1R13L, PPP1R15A, PPP1R2, PPP1R3D, PPP1R7, PPP1R8, PPP2CA, PPP2CB, PPP2R1A, PPP2R2A, PPP2R5E, PPWD1, PQBP1, PRDX2, PREB, PRECSIT,
PRELID3A, PREPL, PRIM1, PRIM2, PRKAB1, PRKAB2, PRKAG1, PRKCSH, PRKRIP1, PRMT3, PRMT6, PRMT7, PRMT9, PRNP, PROKR1, PROS1, PROSER1, PROX1, PRPF18, PRPF19, PRPF3, PRPF31, PRPF38A, PRPF38B, PRPF4,
PRPF40A, PRPF6, PRPS1, PRPSAP1, PRPSAP2, PRR11, PRR15, PRSS8, PRXL2B, PSAP, PSAPL1, PSAT1, PSMA2, PSMA5, PSMA6, PSMA7, PSMB1, PSMB4, PSMB5, PSMB6, PSMB7, PSMC1, PSMC3IP, PSMD8, PSME3,
PSMG1, PSMG3, PSMG3-AS1, PSPC1, PSPH, PTAFR, PTCD1, PTER, PTGES, PTGR2, PTGS2, PTK2, PTK2B, PTP4A1, PTPA, PTPDC1, PTPN11, PTPN13, PTPN18, PTPN22, PTPN6, PTPRG, PTPRK, PTRH1, PTRH2,
PTRHD1, PTX3, PUM1, PUM2, PURA, PUS3, PUS7L, PWP1, PXDC1, PXT1, PYCR2, PYROXD1, PYROXD2, QPCTL, QRICH1, QRSL1, QTRT1, QTRT2, R3HCC1, R3HDM2, RAB11A, RAB1A, RAB21, RAB24, RAB30,
RAB34, RAB39B, RAB3GAP2, RAB40C, RAB5A, RAB7A, RAB8A, RABEP1, RABEP2, RABGEF1, RABGGTB, RABIF, RABL3, RAD1, RAD18, RAD21, RAD51, RAD51AP2, RAD51B, RAD51C, RAD54L, RAD9B, RAF1, RALA, RALB,
RALBP1, RAMAC, RANBP10, RANBP2, RANGRF, RAPGEF3, RARS1, RARS2, RASD1, RASSF6, RB1, RB1CC1, RBAK, RBBP8, RBM10, RBM14, RBM14-RBM4, RBM18, RBM19, RBM22, RBM23, RBM28, RBM3, RBM34, RBM41,
RBM48, RBM5, RBM6, RBM8A, RBMS2, RBMX, RBMXL1, RBPJ, RBSN, RCBTB1, RCC1, RCC1L, RCCD1, RCE1, RCHY1, RCL1, RCN2, RDH11, RDH14, RDH16, RECQL, RELT, REPIN1, REV3L, REXO2,
REXO4, RFC1, RFC2, RFC3, RFC5, RFESD, RFT1, RFX2, RFX3, RFX5, RFXAP, RGL1, RGL2, RGS16, RGS2, RGS5, RHBDD2, RHBDD3, RHEB, RHEBL1, RHOB, RIBC2, RIDA, RIGI, RINT1,
RIOK1, RIPK2, RIPK4, RLF, RLIM, RMDN1, RMI1, RMND5B, RNASEH1, RNASEH1-DT, RNASEH2A, RNASEH2B, RNASEK, RNASEL, RND3, RNF10, RNF103, RNF113A, RNF125, RNF13, RNF138, RNF141, RNF144B, RNF146, RNF166,
RNF167, RNF168, RNF169, RNF181, RNF185, RNF20, RNF216, RNF216P1, RNF26, RNF4, RNF41, RNF43, RNF6, RNF7, RNFT2, RNGTT, RNMT, RNPC3, RNU11, RNU12, RNU6ATAC, ROS1, RP9, RPA2, RPAP1,
RPAP3, RPF2, RPGR, RPL10, RPL12, RPL13, RPL14, RPL17, RPL22L1, RPL23, RPL26, RPL29, RPL30, RPL31, RPL34, RPL36, RPL36A, RPL36A-HNRNPH2, RPL37, RPL37A, RPL38, RPL39, RPL4, RPL41, RPL5,
RPL6, RPL7A, RPL7L1, RPL9, RPLP0, RPLP1, RPLP2, RPN1, RPN2, RPP14, RPPH1, RPRD1A, RPS15, RPS19, RPS20, RPS25, RPS26, RPS28, RPS3, RPS4X, RPS5, RPS6, RPS6KB2, RPS7, RPS8,
RPS9, RPTOR, RPUSD3, RPUSD4, RRAGA, RRAGB, RRM1, RRM2B, RRP12, RRP15, RRP1B, RRP8, RRS1, RSAD1, RSAD2, RSBN1, RSBN1L, RSF1, RSL1D1, RSL24D1, RSPH1, RSPH3, RSRC1, RTL6, RTN3,
RTN4, RTN4IP1, RUNDC3A, RWDD1, S100A10, S100A11, S100A12, S100A2, S100A6, S100A8, S100A9, S100PBP, SAAL1, SAC3D1, SACK1A, SACK1D, SACK1G, SAFB, SAMD9, SAMM50, SAP18, SAP30BP, SAR1B, SARS2, SART1,
SART3, SASH1, SASS6, SAT1, SAV1, SAXO2, SAXO6, SBDS, SBDSP1, SBNO2, SC5D, SCAMP3, SCAND3, SCAP, SCARB2, SCARNA17, SCD, SCEL, SCFD1, SCFD2, SCGB1D2, SCLT1, SCLY, SCNM1, SCRN3,
SDAD1, SDC2, SDCBP, SDCBP2, SDCCAG8, SDF2, SDF4, SDHAF1, SDHB, SDHC, SDHD, SDR16C5, SDR39U1, SEC13, SEC14L1, SEC16A, SEC22A, SEC22B, SEC23B, SEC23IP, SEC24C, SEC24D, SEC31A, SEC62, SEC63,
SECISBP2L, SELENOI, SEM1, SEMA3A, SEMA3C, SEMA4F, SEMA6A, SEMA6B, SENP7, SEPSECS, SEPTIN10, SEPTIN11, SEPTIN2, SEPTIN7, SEPTIN7P2, SERINC1, SERINC3, SERPINB3, SERPINB4, SERPINB8, SERTAD3, SETD4, SETD6, SETD7, SETDB1,
SETDB2, SETMAR, SF3A1, SF3A3, SF3B4, SFT2D2, SFTPB, SFXN2, SFXN3, SFXN5, SGF29, SGMS2, SGO2, SH2D2A, SH2D3A, SH3D19, SH3RF2, SHBG, SHC4, SHCBP1, SHF, SHKBP1, SHMT1, SIAH2, SIKE1,
SIL1, SINHCAF, SIPA1L3, SIRAL1, SIRT2, SIRT4, SIRT5, SIRT6, SKA1, SKA2, SKA3, SKAP2, SKIC3, SKP1, SKP2, SLAMF9, SLC10A7, SLC11A2, SLC12A4, SLC12A6, SLC12A7, SLC16A1, SLC16A4, SLC25A11, SLC25A16,
SLC25A20, SLC25A27, SLC25A3, SLC25A32, SLC25A37, SLC25A38, SLC25A4, SLC25A44, SLC25A51, SLC25A6, SLC26A2, SLC26A6, SLC26A7, SLC27A4, SLC2A1, SLC2A12, SLC30A5, SLC30A6, SLC30A9, SLC35B4, SLC35E2B, SLC35E3, SLC35F2, SLC35F5, SLC36A1,
SLC37A3, SLC37A4, SLC38A10, SLC38A2, SLC38A6, SLC38A7, SLC38A9, SLC39A10, SLC39A11, SLC39A6, SLC39A9, SLC3A2, SLC43A3, SLC46A3, SLC4A2, SLC50A1, SLC60A2, SLC66A1, SLC66A2, SLC6A15, SLC6A17, SLC7A1, SLC7A6OS, SLC9A9, SLC9B1,
SLCO5A1, SLFN13, SLFN5, SLIRP, SLITRK6, SLU7, SLX9, SMAD1, SMAD4, SMAD5, SMARCA2, SMARCA5, SMARCAD1, SMARCAL1, SMCHD1, SMCR8, SMG7-AS1, SMG8, SMG9, SMPD2, SMS, SMU1, SMYD2, SMYD4, SNAI2,
SNAP23, SNAPC1, SNAPC3, SNAPIN, SNHG10, SNHG11, SNHG20, SNHG3, SNHG5, SNHG9, SNIP1, SNORD111B, SNORD114-1, SNORD114-15, SNORD114-18, SNORD114-20, SNORD114-21, SNORD114-22, SNORD114-23, SNORD114-24, SNORD114-26, SNORD114-28, SNORD114-29, SNORD114-31, SNORD114-5,
SNORD17, SNORD47, SNORD52, SNORD70, SNRK, SNRNP200, SNRNP27, SNRNP35, SNRNP48, SNRNP70, SNRPA, SNRPA1, SNRPB, SNRPB2, SNRPD1, SNRPE, SNRPF, SNRPG, SNTB2, SNU13, SNURF, SNX1, SNX11, SNX13, SNX15,
SNX17, SNX3, SNX8, SOAT1, SOCS2, SOD1, SORBS1, SOX9, SP100, SP110, SP140L, SP8, SPA17, SPATA24, SPATA4, SPATA41, SPATA7, SPC25, SPCS2, SPDL1, SPEF1, SPG21, SPHK2, SPINK6, SPINT1,
SPNS1, SPOCK1, SPOP, SPPL2B, SPRY1, SPRY4, SPRYD4, SPRYD7, SPTA1, SPTLC1, SRBD1, SRD5A3, SREK1, SREK1IP1, SRF, SRFBP1, SRGAP3, SRP19, SRP54, SRP68, SRP72, SRPRA, SRPX2, SRRD, SRRT,
SRSF1, SRSF10, SRSF11, SRSF3, SRSF4, SRSF5, SRSF6, SRSF7, SS18L2, SSNA1, SSR1, SSR2, SSU72, ST13, ST3GAL1, ST7-AS1, STAG3L4, STAMBP, STARD10, STARD13, STARD3NL, STARD5, STAT6, STEAP2, STEAP4,
STK16, STK17B, STK38L, STMN1, STOML2, STRAP, STRIP2, STX18, STX18-AS1, STX3, STX5, STXBP4, STYK1, STYXL1, SUB1, SUCLG1, SULF2, SULT1B1, SUMF1, SUMO2, SUMO3, SUN3, SUPT16H, SUPT5H, SUPT6H,
SURF4, SURF6, SUV39H2, SWI5, SWT1, SYF2, SYMPK, SYNCRIP, SYNGR4, SYNJ2BP, SYNJ2BP-COX16, SYNPO2, SYP, SYPL1, SYTL1, TAAR3P, TAB1, TADA1, TAF11, TAF12, TAF13, TAF1A, TAF1C, TAF6L, TAF7,
TAF9B, TAFA2, TAMM41, TARBP2, TARS1, TASP1, TATDN1, TBC1D12, TBC1D15, TBC1D19, TBC1D2, TBC1D20, TBC1D22A, TBC1D22B, TBC1D23, TBC1D5, TBCA, TBCC, TBCCD1, TBCE, TBCEL, TCEAL8, TCEANC, TCF12, TCF7L2,
TCHP, TCN1, TCP1, TCP11L1, TCTA, TCTN1, TCTN3, TDG, TDP1, TEF, TEFM, TEP1, TERC, TERF2, TEX10, TFAM, TFAP4, TFB2M, TFCP2, TFCP2L1, TFDP2, TFPI, TFPT, TFRC, TGDS,
TGFB2, THAP1, THAP5, THAP6, THAP7-AS1, THAP9, THNSL1, THOC2, THRB, THSD1P1, THUMPD1, THUMPD3, THYN1, TICAM1, TICAM2, TIGD7, TIMELESS, TIMM10B, TIMM13, TIMM21, TIMM44, TIMM8B, TIMMDC1, TIMP1, TIPARP,
TIPIN, TJAP1, TK1, TLCD3A, TLE3, TLR6, TLR9, TM2D1, TM4SF1, TM7SF3, TM9SF1, TM9SF4, TMBIM1, TMBIM4, TMBIM6, TMC7, TMCO1, TMED3, TMED7, TMED7-TICAM2, TMED9, TMEM101, TMEM102, TMEM106B, TMEM106C,
TMEM109, TMEM116, TMEM120A, TMEM126A, TMEM126B, TMEM127, TMEM128, TMEM132A, TMEM140, TMEM147, TMEM14C, TMEM156, TMEM161B, TMEM167A, TMEM167B, TMEM175, TMEM179B, TMEM18, TMEM184A, TMEM184C, TMEM198, TMEM203, TMEM208, TMEM209, TMEM217,
TMEM222, TMEM234, TMEM33, TMEM39A, TMEM39B, TMEM41A, TMEM42, TMEM43, TMEM51, TMEM59, TMEM62, TMEM63C, TMEM67, TMEM69, TMEM71, TMEM79, TMEM94, TMEM97, TMEM9B, TMF1, TMPO, TMPRSS11E, TMSB4X, TMT1A, TNC,
TNFAIP1, TNFRSF1A, TNFRSF21, TNFSF13, TNKS2, TNPO2, TNS4, TOMM20, TOMM22, TOMM5, TOMM70, TOPBP1, TOPORS, TOR1A, TOR1AIP2, TOR3A, TOX4, TP53INP1, TP53RK, TP53TG1, TPD52, TPD52L2, TPH2, TPM4, TPP1,
TPP2, TPRKB, TPX2, TRA2A, TRA2B, TRAIP, TRAK1, TRAK2, TRAM1, TRAP1, TRAPPC11, TRAPPC2, TRAPPC2L, TRAPPC4, TRAPPC6A, TRAPPC6B, TRAPPC8, TREX1, TRIAP1, TRIB1, TRIM15, TRIM4, TRIM45, TRIM5, TRIM59,
TRIM68, TRIOBP, TRIP11, TRIP4, TRIP6, TRMT10C, TRMT11, TRMT1L, TRMT2A, TRMT6, TRMT61B, TRNAU1AP, TRNT1, TRPS1, TRPV3, TRUB1, TRUB2, TSC22D4, TSEN15, TSEN34, TSFM, TSG101, TSGA10, TSHZ1, TSHZ2,
TSLIG1, TSLIG3B, TSLP, TSN, TSNAX, TSNAX-DISC1, TSPAN17, TSPAN19, TSPAN6, TSSK6, TTC14, TTC17, TTC23, TTC27, TTC31, TTC32, TTC33, TTC39B, TTC39C, TTC4, TTC5, TTI1, TTK, TTLL4, TUBA1C,
TUBAL3, TUBE1, TUBG2, TUBGCP3, TUBGCP5, TUFM, TUSC1, TUT1, TUT7, TVP23B, TXLNG, TXN2, TXNDC16, TXNDC17, TXNDC9, TXNIP, TXNL4A, TYW2, TYW3, U2AF1, U2AF1L4, U2SURP, UAP1, UBA5, UBA6-DT,
UBAC1, UBAC2-AS1, UBALD1, UBASH3B, UBB, UBE2B, UBE2D2, UBE2D3, UBE2F, UBE2F-SCLY, UBE2G1, UBE2G2, UBE2H, UBE2I, UBE2J1, UBE2K, UBE2L3, UBE2L6, UBE2O, UBE2V1, UBE2V2, UBE2W, UBE3D, UBE4A, UBFD1,
UBL3, UBL5, UBL7, UBR1, UBR7, UBXN2B, UBXN4, UEVLD, UFD1, UFL1, UFM1, UFSP2, UGDH, UGGT1, UGGT2, UGP2, UGT1A6, UGT8, UHRF2, UIMC1, ULBP2, ULBP3, UMPS, UNC13B, UNC45A,
UNC50, UNK, UPP1, UPRT, UQCC1, UQCRB, UQCRC2, UQCRFS1, URB2, UROD, USE1, USP19, USP2, USP3, USP32, USP35, USP36, USP38, USP39, USP4, USP48, USP6NL, USP8, UTP14A, UTP14C,
UTP15, UTP20, UTP25, UTS2B, UXT, VAMP4, VASH2, VASP, VAV2, VBP1, VCAN, VCP, VCPKMT, VEZT, VKORC1, VMP1, VNN1, VNN3P, VPS11, VPS13D, VPS16, VPS18, VPS25, VPS26A, VPS26C,
VPS28, VPS33A, VPS33B, VPS35, VPS36, VPS37A, VPS37B, VPS37C, VPS41, VPS45, VPS4B, VPS50, VPS53, VPS72, VPS8, VRK1, VRK2, VSNL1, VTCN1, VTI1A, VTRNA1-1, VTRNA1-2, VTRNA1-3, VWA5A, VWA8,
WAPL, WARS1, WARS2, WASHC2A, WASHC2C, WASHC3, WASHC4, WASHC5, WDFY3-AS2, WDPCP, WDR11, WDR19, WDR24, WDR25, WDR27, WDR3, WDR33, WDR36, WDR4, WDR41, WDR48, WDR53, WDR55, WDR6, WDR81,
WDR89, WDTC1, WFDC21P, WFDC3, WRAP53, WRNIP1, WSB1, WWOX, WWTR1, XIST, XPC, XPNPEP3, XRCC2, XRCC4, XRCC5, XRN2, XRRA1, XTBD1, XYLB, YBX3, YIF1A, YIPF2, YIPF4, YIPF5, YJU2,
YKT6, YME1L1, YPEL4, YTHDC2, YWHAE, YY1AP1, ZBED8L, ZBTB14, ZBTB17, ZBTB21, ZBTB25, ZBTB3, ZBTB35, ZBTB40, ZBTB43, ZBTB48, ZBTB49, ZBTB6, ZC3H10, ZC3H12A, ZC3H12B, ZC3H15, ZC3H3, ZC3HAV1, ZC3HC1,
ZCCHC10, ZCCHC17, ZCCHC7, ZCCHC9, ZCRB1, ZDHHC16, ZDHHC24, ZDHHC4, ZDHHC7, ZEB1-AS1, ZER1, ZFAND2A, ZFAND4, ZFAND5, ZFAND6, ZFAS1, ZFAT, ZFC3H1, ZFP36L2, ZFP37, ZFPL1, ZFYVE27, ZG16B, ZKSCAN1, ZKSCAN2,
ZKSCAN3, ZMPSTE24, ZMYM1, ZMYM2, ZMYND8, ZNF107, ZNF112, ZNF121, ZNF136, ZNF138, ZNF143, ZNF148, ZNF155, ZNF169, ZNF17, ZNF174, ZNF180, ZNF181, ZNF195, ZNF197, ZNF20, ZNF202, ZNF204P, ZNF205, ZNF207,
ZNF211, ZNF217, ZNF219, ZNF222, ZNF224, ZNF23, ZNF230, ZNF233, ZNF234, ZNF235, ZNF251, ZNF264, ZNF266, ZNF267, ZNF271P, ZNF273, ZNF277, ZNF280D, ZNF282, ZNF283, ZNF284, ZNF286A, ZNF286B, ZNF30, ZNF300,
ZNF317, ZNF322, ZNF324B, ZNF331, ZNF333, ZNF35, ZNF354B, ZNF37A, ZNF384, ZNF391, ZNF394, ZNF397, ZNF408, ZNF410, ZNF419, ZNF430, ZNF431, ZNF438, ZNF44, ZNF441, ZNF443, ZNF451, ZNF461, ZNF474, ZNF490,
ZNF497, ZNF507, ZNF512, ZNF519, ZNF525, ZNF527, ZNF530, ZNF543, ZNF546, ZNF548, ZNF549, ZNF551, ZNF552, ZNF554, ZNF555, ZNF561, ZNF562, ZNF563, ZNF564, ZNF566, ZNF573, ZNF575, ZNF581, ZNF586, ZNF587,
ZNF589, ZNF593, ZNF611, ZNF616, ZNF619, ZNF621, ZNF622, ZNF627, ZNF638, ZNF641, ZNF644, ZNF649, ZNF655, ZNF668, ZNF675, ZNF678, ZNF680, ZNF684, ZNF695, ZNF696, ZNF700, ZNF704, ZNF707, ZNF708, ZNF746,
ZNF75A, ZNF766, ZNF767P, ZNF770, ZNF774, ZNF775, ZNF776, ZNF780A, ZNF783, ZNF785, ZNF786, ZNF79, ZNF800, ZNF816, ZNF816-ZNF321P, ZNF83, ZNF836, ZNF837, ZNF841, ZNF846, ZNF860, ZNF92, ZNG1C, ZNG1E, ZNHIT3,
ZNHIT6, ZRANB2, ZSCAN16, ZSCAN21, ZSCAN23, ZSCAN25, ZSCAN30, ZSWIM1, ZSWIM7, ZUP1, ZWILCH
